Organism: Homo sapiens
Source: Comparative Toxicogenomics Database

Marker or mechanism genes (38):
- ABCB1 (ATP binding cassette subfamily B member 1): PMID 17827786
- ACSL1 (acyl-CoA synthetase long chain family member 1): PMID 18988084
- ACSL4 (acyl-CoA synthetase long chain family member 4): PMID 18988084
- ACSL5 (acyl-CoA synthetase long chain family member 5): PMID 18988084
- ADIPOQ (adiponectin, C1Q and collagen domain containing): PMID 23326410
- AHR (aryl hydrocarbon receptor): PMID 25194622
- ALB (albumin): PMID 20472598
- CALCA (calcitonin related polypeptide alpha): PMID 16690336
- CAT (catalase): PMID 22450443
- CD69 (CD69 molecule): PMID 12882836
- COL2A1 (collagen type II alpha 1 chain): PMID 16200597, 21188452, 23326410, 24709313, 25194622
- CP (ceruloplasmin): PMID 19330884
- CRP (C-reactive protein): PMID 19330884
- DNASE2 (deoxyribonuclease 2, lysosomal): PMID 20974942
- DNMT1 (DNA methyltransferase 1): PMID 25194984
- FCGR1: PMID 12875993
- GSK3B (glycogen synthase kinase 3 beta): PMID 16713974
- IFNG (interferon gamma): PMID 19203382, 22450443
- IL10 (interleukin 10): PMID 20974942, 22450443
- IL17A (interleukin 17A): PMID 20974942
- IL1B (interleukin 1 beta): PMID 19330884, 20131233, 20974942, 22450443
- IL33 (interleukin 33): PMID 20472598
- IL33R (interleukin 33 receptor): PMID 20472598
- IL6 (interleukin 6): PMID 20131233, 20974942, 22450443
- LEP (leptin): PMID 15142272
- MIR152 (microRNA 152): PMID 25194984
- MMP3 (matrix metallopeptidase 3): PMID 20974942
- MPO (myeloperoxidase): PMID 22450443
- PTGER4 (prostaglandin E receptor 4): PMID 18287210
- SAA1 (serum amyloid A1): PMID 15944321
- SFRP4 (secreted frizzled related protein 4): PMID 25194984
- STAT1 (signal transducer and activator of transcription 1): PMID 15188379
- STAT3 (signal transducer and activator of transcription 3): PMID 15188379, 21937456
- TAC1 (tachykinin precursor 1): PMID 9259450
- TNF (tumor necrosis factor): PMID 19203382, 19330884, 19765281, 20131233, 20974942
- TXNDC5 (thioredoxin domain containing 5): PMID 23326410
- TYMP (thymidine phosphorylase): PMID 39732205
- VEGFA (vascular endothelial growth factor A): PMID 26221077, 9598899

Therapeutic target genes (11):
- ATF3 (activating transcription factor 3): PMID 40010574
- EGFR (epidermal growth factor receptor): PMID 7589090
- IL10 (interleukin 10): PMID 20974942, 22450443
- IL13 (interleukin 13): PMID 10444273
- IL4 (interleukin 4): PMID 10444273
- MIR26A1 (microRNA 26a-1): PMID 24423102
- PRDM1 (PR/SET domain 1): PMID 36181686
- PRKAA1 (protein kinase AMP-activated catalytic subunit alpha 1): PMID 40010574
- PRKAA2 (protein kinase AMP-activated catalytic subunit alpha 2): PMID 40010574
- RAG2 (recombination activating 2): PMID 20974942
- TNFRSF11B (TNF receptor superfamily member 11b): PMID 23333834

Disease: Arthritis, Experimental
Identifier: MESH:D001169
